Kinome_637
Homo sapiens, DSigDB

Evidence: kinase inhibitor profiling, Roche panel

Targets (3):
- CLK4 (CDC like kinase 4): Ki 10.0 nM
- LIMK1 (LIM domain kinase 1): Ki 10.0 nM
- MAPK8 (mitogen-activated protein kinase 8): Ki 7.94328 nM
